GO term: D-xylulose reductase activity
Species: Candida dubliniensis CD36
Database: Gene Ontology annotations
Description: Catalysis of the reaction: NAD+ + xylitol = D-xylulose + H+ + NADH.
Identifier: GO:0046526
Synonyms: xylitol dehydrogenase activity
Parent terms: is a oxidoreductase activity, acting on the CH-OH group of donors, NAD or NADP as acceptor; is a hexitol dehydrogenase activity
Aspect: molecular function
Evidence codes: IEA electronic annotation

Genes annotated directly (1):
- XYL2 (L-iditol 2-dehydrogenase): enables, IEA
